Organism: Homo sapiens
Source: Harmonizome dataset Reactome Pathways
Set type: pathway
Association: protein-pathway associations from curated pathways
Measurement: association by literature curation

Genes (16):
- ACSL1 (acyl-CoA synthetase long chain family member 1)
- ACSL3 (acyl-CoA synthetase long chain family member 3)
- ACSL4 (acyl-CoA synthetase long chain family member 4)
- ACSL5 (acyl-CoA synthetase long chain family member 5)
- ACSL6 (acyl-CoA synthetase long chain family member 6)
- ELOVL1 (ELOVL fatty acid elongase 1)
- ELOVL2 (ELOVL fatty acid elongase 2)
- ELOVL3 (ELOVL fatty acid elongase 3)
- ELOVL4 (ELOVL fatty acid elongase 4)
- ELOVL5 (ELOVL fatty acid elongase 5)
- ELOVL6 (ELOVL fatty acid elongase 6)
- ELOVL7 (ELOVL fatty acid elongase 7)
- HSD17B12 (hydroxysteroid 17-beta dehydrogenase 12)
- HSD17B3 (hydroxysteroid 17-beta dehydrogenase 3)
- TECR (trans-2,3-enoyl-CoA reductase)
- TECRL (trans-2,3-enoyl-CoA reductase like)

Gene list: Synthesis of very long-chain fatty acyl-CoAs
Link: http://www.reactome.org/PathwayBrowser/#/R-HSA-75876
